GO term: protein kinase binding
Species: Caenorhabditis elegans
Database: Gene Ontology annotations
Description: Binding to a protein kinase, any enzyme that catalyzes the transfer of a phosphate group, usually from ATP, to a protein substrate.
Identifier: GO:0019901
Parent terms: is a kinase binding
Child terms with annotated genes: protein kinase C binding (12); JUN kinase binding (6); mitogen-activated protein kinase kinase binding (4); mitogen-activated protein kinase kinase kinase binding (8); protein kinase A catalytic subunit binding (1); mitogen-activated protein kinase binding (6); protein serine/threonine kinase binding (1); protein tyrosine kinase binding (10)
Aspect: molecular function
Evidence codes: IBA biological aspect of ancestor; IEA electronic annotation; IPI physical interaction

Genes annotated directly (37):
- aap-1 (SH2 domain-containing protein): enables, IPI with age-1 PMID:12393910
- abi-1 (SH3 domain-containing protein): enables, IPI with abl-1 PMID:19402756
- axl-1 (Axin-like protein 1): enables, IPI with gsk-3 PMID:17601533
- ccm-3 (Programmed cell death protein 10 homolog): enables, IPI with gck-1 PMID:25743393; IBA
- cdc-48.3 (ATPase family protein 2 homolog): enables, IPI with air-2 PMID:18854144
- cdf-1 (Cation diffusion facilitator family protein 1;Zinc transporter 1): enables, IPI with UniProtKB:P09560 PMID:15096503
- cdk-1 (Cyclin-dependent kinase 1): enables, IPI with cks-1 PMID:16343905
- cks-1 (Cyclin-dependent kinases regulatory subunit): enables, IPI with cdk-1 PMID:16343905
- daf-2 (Insulin-like receptor subunit beta;Protein kinase domain-containing protein;receptor protein-tyrosine kinase): enables, IPI with lin-2 PMID:22672310
- egg-3 (Protein tyrosine phosphatase-like protein egg-3): enables, IPI with mbk-2 PMID:19879147
- egg-4 (Inactive protein-tyrosine phosphatase egg-4): enables, IPI with mbk-2 PMID:19879147; IPI with mbk-2 PMID:19879842
- egg-5 (Inactive protein-tyrosine phosphatase egg-5): enables, IPI with mbk-2 PMID:19879842
- epg-9 (Autophagy-related protein 101): enables, IPI with unc-51 PMID:22885670; IBA
- gck-3 (Germinal center kinase 3): enables, IPI with wnk-1 (part of hyperosmotic response) PMID:17596296
- goa-1 (Guanine nucleotide-binding protein G(o) subunit alpha): enables, IPI with hasp-1 PMID:18629017
- hmp-2 (Armadillo/beta-catenin-like repeat protein;Beta-catenin-like protein hmp-2): enables, IPI with frk-1 PMID:15958510
- let-756 (Protein let-756): enables, IPI with kin-3 PMID:16672054; IPI with kin-10 PMID:16672054
- mel-26 (Protein maternal effect lethal 26;Protein roadkill): enables, IPI with unc-89 PMID:22621901
- mex-5 (Zinc finger protein mex-5): enables, IPI with plk-1 PMID:18199581; IPI with plk-2 PMID:18199581
- mex-6 (Zinc finger protein mex-6): enables, IPI with plk-1 PMID:18199581; IPI with plk-2 PMID:18199581
- mig-2 (Ras-related C3 botulinum toxin substrate 1;Signal recognition particle protein): enables, IPI with max-2 PMID:20008556; IBA
- mlk-1 (Mitogen-activated protein kinase kinase kinase mlk-1): enables, IPI with max-2 PMID:20008556
- nmy-2 (Myosin-11): enables, IPI with par-1 PMID:8684486
- pmk-3 (Mitogen-activated protein kinase pmk-3;mitogen-activated protein kinase): enables, IPI with mak-2 PMID:19737525
- pop-1 (Protein pop-1): enables, IPI with lit-1 PMID:10380924
- pptr-1 (Serine/threonine-protein phosphatase 2A regulatory subunit pptr-1): enables, IPI with akt-1 PMID:19249087
- rho-1 (Ras-like GTP-binding protein rhoA): enables, IPI with dgk-1 PMID:16391233; IBA
- sel-10 (F-box/WD repeat-containing protein sel-10): enables, IPI with zyg-1 PMID:22623721
- spd-2 (Spindle-defective protein 2): enables, IPI with plk-1 PMID:21802300
- strd-1 (STE20-related kinase adapter protein strd-1): enables, IPI with sad-1 PMID:20023164; IPI with par-4 PMID:20110331
- tir-1 (ADP-ribosyl cyclase/cyclic ADP-ribose hydrolase;NAD(+) hydrolase tir-1;Sterile alpha and TIR motif-containing protein 1): enables, IPI with unc-43 PMID:15625192
- tpxl-1 (TPX2 domain-containing protein): enables, IPI with air-1 PMID:16054030
- ubxn-2 (SEP domain-containing protein;UBX domain-containing protein;UBX domain-containing protein 2): enables, IPI with air-1 PMID:23649807
- unc-15 (Paramyosin): enables, IPI with unc-89 PMID:27009202
- wrm-1 (Armadillo repeat-containing protein wrm-1): enables, IPI with lit-1 PMID:10380924; IPI with lit-1 PMID:11560894; IPI with lit-1 PMID:25548171
- yap-1 (Yes-associated protein homolog 1): enables, IPI with wts-1 PMID:23396260
- zen-4 (Kinesin-like protein): enables, IPI with air-2 PMID:11050384

Genes annotated directly: enables, IBA (21):
aakb-1 epg-7 dlg-1 pry-1 Y71H2AM.12 cdc-42 spat-1 F46H5.7 aakg-4 ced-10 crp-1 aakg-3 aakg-1 aakb-2 F37A4.2 cdka-1 rac-2 hsp-75 chw-1 sel-2 aakg-2

Genes annotated directly: enables, IEA (5):
cdc-37, soc-3, cyy-1, F09G2.2, mel-11

Further genes annotated to more specific terms (43):
atf-7, ced-2, cwn-1, egl-20, gap-3, gck-1, gldi-4, glh-1, glh-2, glh-3, glh-4, kin-2, ksr-1, let-60, mak-1, mak-2, max-2, mkk-4, mom-2, nck-1, nipi-3, nsy-1, num-1, par-6, ppm-1.D,
rack-1, rog-1, rpm-1, rpn-2, sacy-1, sek-1, shc-1, sli-1, sqst-1, sqst-2, sqst-3, sqst-4, sqst-5, svh-2, tap-1, tpa-1, unc-16, Y57G11C.22
